microRNA set: Osgin2
Species: Mus musculus
Database: miEAA, miRTarBase mature

microRNAs (1):
mmu-miR-466l-3p
